Organism: Homo sapiens
Source: Enrichr library GWAS Catalog 2025
Set type: genes mapped to variants associated with a trait
Resource: https://www.ebi.ac.uk/gwas

Genes (102):
- ABHD16A (abhydrolase domain containing 16A, phospholipase)
- AIF1 (allograft inflammatory factor 1)
- APOM (apolipoprotein M)
- ATP6V1G2 (ATPase H+ transporting V1 subunit G2)
- BAG6 (BAG cochaperone 6)
- CCHCR1 (coiled-coil alpha-helical rod protein 1)
- CDSN (corneodesmosin)
- CLIC1 (CLIC family member 1)
- CSNK2B (casein kinase 2 beta)
- DDAH2 (DDAH family member 2, ADMA-independent)
- DDX39B (DExD-box helicase 39B)
- GPANK1 (G-patch domain and ankyrin repeats 1)
- GPX5 (glutathione peroxidase 5)
- GPX6 (glutathione peroxidase 6)
- H1-5 (H1.5 linker histone, cluster member)
- H2AC13 (H2A clustered histone 13)
- H2AC14 (H2A clustered histone 14)
- H2AC15 (H2A clustered histone 15)
- H2AC16 (H2A clustered histone 16)
- H2AC17 (H2A clustered histone 17)
- H2BC13 (H2B clustered histone 13)
- H2BC14 (H2B clustered histone 14)
- H2BC15 (H2B clustered histone 15)
- H2BC17 (H2B clustered histone 17)
- H3C10 (H3 clustered histone 10)
- H3C11 (H3 clustered histone 11)
- H3C12 (H3 clustered histone 12)
- H4C11 (H4 clustered histone 11)
- H4C12 (H4 clustered histone 12)
- H4C13 (H4 clustered histone 13)
- HLA-B (major histocompatibility complex, class I, B)
- HLA-C (major histocompatibility complex, class I, C)
- HLA-DOB (major histocompatibility complex, class II, DO beta)
- HLA-DQA1 (major histocompatibility complex, class II, DQ alpha 1)
- HLA-DQA2 (major histocompatibility complex, class II, DQ alpha 2)
- HLA-DQB1 (major histocompatibility complex, class II, DQ beta 1)
- HLA-DQB2 (major histocompatibility complex, class II, DQ beta 2)
- HSPA1A (heat shock protein family A (Hsp70) member 1A)
- HSPA1B (heat shock protein family A (Hsp70) member 1B)
- HSPA1L (heat shock protein family A (Hsp70) member 1 like)
- LSM2 (LSM2 homolog, U6 small nuclear RNA and mRNA degradation associated)
- LST1 (leukocyte specific transcript 1)
- LTA (lymphotoxin alpha)
- LTB (lymphotoxin beta)
- LY6G5B (lymphocyte antigen 6 family member G5B)
- LY6G5C (lymphocyte antigen 6 family member G5C)
- LY6G6C (lymphocyte antigen 6 family member G6C)
- LY6G6D (lymphocyte antigen 6 family member G6D)
- LY6G6F (lymphocyte antigen 6 family member G6F)
- MCCD1 (mitochondrial coiled-coil domain 1)
- MICA (MHC class I polypeptide-related sequence A)
- MICB (MHC class I polypeptide-related sequence B)
- MPIG6B (megakaryocyte and platelet inhibitory receptor G6b)
- MSH5 (mutS homolog 5)
- NCR3 (natural cytotoxicity triggering receptor 3)
- NEGR1 (neuronal growth regulator 1)
- NEU1 (neuraminidase 1)
- NFKBIL1 (NFKB inhibitor like 1)
- NKAPL (NFKB activating protein like)
- OR10C1 (olfactory receptor family 10 subfamily C member 1)
- OR11A1 (olfactory receptor family 11 subfamily A member 1)
- OR12D2 (olfactory receptor family 12 subfamily D member 2)
- OR12D3 (olfactory receptor family 12 subfamily D member 3)
- OR14J1 (olfactory receptor family 14 subfamily J member 1)
- OR2B2 (olfactory receptor family 2 subfamily B member 2)
- OR2B3 (olfactory receptor family 2 subfamily B member 3)
- OR2B6 (olfactory receptor family 2 subfamily B member 6)
- OR2H1 (olfactory receptor family 2 subfamily H member 1)
- OR2J2 (olfactory receptor family 2 subfamily J member 2)
- OR2J3 (olfactory receptor family 2 subfamily J member 3)
- OR2W1 (olfactory receptor family 2 subfamily W member 1)
- OR5V1 (olfactory receptor family 5 subfamily V member 1)
- PGBD1 (piggyBac transposable element derived 1)
- POM121L2 (POM121 transmembrane nucleoporin like 2)
- POU5F1 (POU class 5 homeobox 1)
- PRRC2A (proline rich coiled-coil 2A)
- PRSS16 (serine protease 16)
- PSORS1C1 (psoriasis susceptibility 1 candidate 1)
- PSORS1C2 (psoriasis susceptibility 1 candidate 2)
- RERE (arginine-glutamic acid dipeptide repeats)
- SAPCD1 (suppressor APC domain containing 1)
- SCAND3 (SCAN domain containing 3)
- SLC44A4 (solute carrier family 44 member 4)
- TAP2 (transporter 2, ATP binding cassette subfamily B member)
- TCF19 (transcription factor 19)
- TNF (tumor necrosis factor)
- TRIM27 (tripartite motif containing 27)
- VARS1 (valyl-tRNA synthetase 1)
- VWA7 (von Willebrand factor A domain containing 7)
- ZKSCAN3 (zinc finger with KRAB and SCAN domains 3)
- ZKSCAN4 (zinc finger with KRAB and SCAN domains 4)
- ZKSCAN8 (zinc finger with KRAB and SCAN domains 8)
- ZNF165 (zinc finger protein 165)
- ZNF184 (zinc finger protein 184)
- ZNF311 (zinc finger protein 311)
- ZNF391 (zinc finger protein 391)
- ZSCAN12 (zinc finger and SCAN domain containing 12)
- ZSCAN16 (zinc finger and SCAN domain containing 16)
- ZSCAN23 (zinc finger and SCAN domain containing 23)
- ZSCAN26 (zinc finger and SCAN domain containing 26)
- ZSCAN31 (zinc finger and SCAN domain containing 31)
- ZSCAN9 (zinc finger and SCAN domain containing 9)

Gene set: ASTHMA AND MDD
